ATP-dependent protein binding
Mus musculus, Gene Ontology annotations

Binding to a protein or protein complex using energy from ATP hydrolysis.

Identifier: GO:0043008
Parent terms: is a protein binding
Aspect: molecular function
Evidence codes: IEA electronic annotation; ISO sequence orthology

Genes annotated directly (3):
- Dnajc5 (DnaJ heat shock protein family (Hsp40) member C5): enables, ISO; IEA
- Prnp (prion protein): enables, ISO; IEA
- Stx1a (syntaxin 1A (brain)): enables, ISO; IEA

Genes annotated directly: enables, ISO (5):
Pla2g6, Myo5a, Myo9b, Nsf, Arhgef7

Genes annotated directly: enables, IEA; ISO (4):
Ddx39b, Plk2, Hsp90ab1, Sae1
